Organism: Homo sapiens
Source: miEAA, miRTarBase mature

microRNAs (52):
- hsa-miR-548w
- hsa-miR-141-3p
- hsa-miR-876-3p
- hsa-miR-548i
- hsa-miR-548o-5p
- hsa-miR-4524a-5p
- hsa-miR-15b-5p
- hsa-miR-503-5p
- hsa-miR-559
- hsa-miR-548as-5p
- hsa-miR-548ab
- hsa-miR-548bb-5p
- hsa-miR-4456
- hsa-miR-374b-3p
- hsa-miR-548aq-5p
- hsa-miR-6838-5p
- hsa-miR-4690-3p
- hsa-miR-548d-5p
- hsa-miR-548ae-5p
- hsa-miR-548ak
- hsa-miR-3120-3p
- hsa-miR-548h-5p
- hsa-miR-195-5p
- hsa-miR-497-3p
- hsa-miR-545-3p
- hsa-miR-30b-5p
- hsa-miR-548ay-5p
- hsa-miR-4524b-5p
- hsa-miR-548b-5p
- hsa-miR-548j-5p
- hsa-miR-548ad-5p
- hsa-miR-548y
- hsa-miR-497-5p
- hsa-miR-424-5p
- hsa-miR-200a-3p
- hsa-miR-548ap-5p
- hsa-miR-6757-3p
- hsa-miR-6806-5p
- hsa-miR-6504-3p
- hsa-miR-6792-5p
- hsa-miR-5685
- hsa-miR-548a-5p
- hsa-miR-186-3p
- hsa-miR-548ar-5p
- hsa-miR-548am-5p
- hsa-miR-548au-5p
- hsa-miR-15a-5p
- hsa-miR-16-5p
- hsa-miR-548c-5p
- hsa-miR-3973
- hsa-miR-323a-5p
- hsa-miR-646

microRNA set: USP53
